# developmental and epileptic encephalopathy 5

Organism: Rattus norvegicus
Source: Rat Genome Database disease ontology annotations
Evidence codes: ISO sequence orthology

A developmental and epileptic encephalopathy characterized by global developmental delay and onset in the first months of life of tonic seizures or infantile spasms that has material basis in heterozygous mutation in the SPTAN1 gene on chromosome 9q34.

Genes annotated directly (2):
- Bax (BCL2 associated X, apoptosis regulator): ISO from ClinVar PMID:25741868
- Sptan1 (spectrin, alpha, non-erythrocytic 1): ISO from OMIM; ISO from ClinVar PMID:17576681

Identifier: DOID:0080438
Synonyms: DEE5; early infantile epileptic encephalopathy 5; EIEE5
Parent terms: is a early infantile epileptic encephalopathy; is a autosomal dominant disease; is a developmental and epileptic encephalopathy
